Nuclear transport factor 2
Homo sapiens, Harmonizome dataset InterPro Predicted Protein Domain Annotations

Link: https://www.ebi.ac.uk/interpro/entry/IPR002075
Set type: protein domain
Association: protein-protein domain associations by sequence similarity to domain signatures
Measurement: association by computational motif search

Genes (8):
NUTF2 NXF1 NXT1 NXF3 NXT2 G3BP2 NXF2 G3BP1
